TPM1
Homo sapiens, Enrichr library BioPlex 2017

Set type: proteins that physically interact with the named protein or belong to its complex
Resource: http://bioplex.hms.harvard.edu/

Genes (18):
- IKBKG (inhibitor of nuclear factor kappa B kinase regulatory subunit gamma)
- EXOC4 (exocyst complex component 4)
- HOMER1 (homer scaffold protein 1)
- CNTLN (centlein)
- MAD1L1 (mitotic arrest deficient 1 like 1)
- DLG5 (discs large MAGUK scaffold protein 5)
- TPM2 (tropomyosin 2)
- TSSC4 (tumor suppressing subtransferable candidate 4)
- CCDC102A (coiled-coil domain containing 102A)
- RUFY2 (RUN and FYVE domain containing 2)
- KXD1 (KxDL motif containing 1)
- KLHL21 (kelch like family member 21)
- JUND (JunD proto-oncogene, AP-1 transcription factor subunit)
- SCLT1 (sodium channel and clathrin linker 1)
- ENDOG (endonuclease G)
- TPM4 (tropomyosin 4)
- SPAG9 (sperm associated antigen 9)
- CROCC (ciliary rootlet coiled-coil, rootletin)
